plasma membrane to endosome transport
Danio rerio, Gene Ontology annotations

Transport of a vesicle from the plasma membrane to the endosome.

Identifier: GO:0048227
Parent terms: is a vesicle-mediated transport
Aspect: biological process
Evidence codes: IBA biological aspect of ancestor

Genes annotated directly (1):
- usp6nl (USP6 N-terminal like): involved in, IBA
